Organism: Caenorhabditis elegans
Source: WormEnrichr library Coexpression Predicted GO Biological Process 2018
Set type: genes predicted for the term from their co-expression with genes already linked to it

Genes (132):
unc-116, vps-11, unc-82, tbc-14, pad-1, tftc-1, catp-7, copa-1, fut-8, par-1, gcy-28, kcc-1, uso-1, hxk-2, unc-89, dlk-1, hpo-11, egl-8, sqv-6, nep-2, cand-1, Y56A3A.2, T16G12.1, eat-6, snf-6,
pat-2, nsun-2, bar-1, pat-12, tsg-101, hpo-29, eat-17, gbf-1, ace-2, K02F3.2, him-4, gcp-2.1, nxf-1, smgl-1, fln-1, wars-1, plx-1, frm-1, kcc-2, erm-1, egl-15, tat-5, T04B8.5, unc-52, ncr-1,
ssl-1, inx-16, mrp-1, trpp-8, copg-1, emb-9, let-2, unc-22, spl-3, hecd-1, gcn-1, rbc-1, let-765, chc-1, tat-2, hipr-1, deb-1, unc-68, ctsa-2, egl-19, eps-8, vab-19, vab-10, F46F11.1, set-27,
pifk-1A, mca-3, phka-1, epg-3, lev-11, vha-5, rle-1, nhx-8, cpna-1, daf-8, vha-6, gon-1, gtl-1, ego-2, smp-2, pcp-3, ears-1, pod-2, pgp-3, daf-2, cmtr-1, fbl-1, gly-5, elo-3, bli-3,
nuo-5, acy-3, lpd-3, hgap-2, ttc-7, alp-1, pezo-1, dig-1, copb-1, tub-2, mans-2, klf-1, vps-13D, Y54E2A.4, rme-8, Y16B4A.2, eelo-2, lrp-1, let-805, nhl-1, agef-1, sma-10, epg-5, gck-4, ubr-1,
rde-12, sel-2, mup-2, myo-3, copb-2, gon-2, trak-1

Set: hermaphrodite genitalia morphogenesis (GO:0048815)
